# Fxyd1

Organism: Rattus norvegicus
Source: miEAA, miRTarBase mature

microRNAs (1):
- rno-miR-151-5p
